Transcription factor: Irf3 (interferon regulatory factor 3)
Species: Mus musculus
Database: TFLink, small-scale evidence

Targets (10):
- Pura (purine rich element binding protein A): chromatin immunoprecipitation assay, inferred by curator [GTRD, TRRUST]; PMID 29087512, 27924024, 21062477
- Il23a (interleukin 23, alpha subunit p19): chromatin immunoprecipitation assay, inferred by curator [GTRD, TRRUST]; PMID 22127978, 29087512, 27924024
- Usp18 (ubiquitin specific peptidase 18): chromatin immunoprecipitation assay, inferred by curator [GTRD, TRRUST]; PMID 11854279, 29087512, 27924024
- Il12a (interleukin 12a): chromatin immunoprecipitation assay, inferred by curator [GTRD, TRRUST]; PMID 29087512, 27924024, 16824573, 16219795
- Ifna4 (interferon alpha 4): chromatin immunoprecipitation assay, inferred by curator [GTRD, TRRUST]; PMID 9707562, 29087512, 27924024, 9446577
- H4c14 (H4 clustered histone 14): inferred by curator [TRRUST]; PMID 29087512, 11278666
- Ifnb1 (interferon beta 1, fibroblast): chromatin immunoprecipitation assay, inferred by curator [GTRD, TRRUST]; PMID 9877175, 9446577, 19108859, 17845078, 21596780, 20346968 and 5 more
- Ifna1 (interferon alpha 1): chromatin immunoprecipitation assay, inferred by curator [GTRD, TRRUST]; PMID 29087512, 27924024, 11162841
- Socs2 (suppressor of cytokine signaling 2): chromatin immunoprecipitation assay, inferred by curator [GTRD, TRRUST]; PMID 29087512, 22291912, 27924024
- Nectin2 (nectin cell adhesion molecule 2): inferred by curator [TRRUST]; PMID 23349877, 29087512
